Anaeromyxobacter sp. Fw109-5: curated Gene Ontology annotations
Source: UniProt-GOA
Evidence codes: EXP inferred from experiment; IDA direct assay

peptidyl-histidine phosphorylation (biological process, GO:0018106)
- gchK (Globin-coupled histidine kinase): involved in, IDA PMID:21852234

phosphorelay signal transduction system (biological process, GO:0000160)
- gchK: involved in, IDA PMID:21852234

heme binding (molecular function, GO:0020037)
- gchK: enables, IDA PMID:21852234

oxygen binding (molecular function, GO:0019825)
- gchK: enables, IDA PMID:21852234

phosphorelay sensor kinase activity (molecular function, GO:0000155)
- gchK: enables, IDA PMID:21852234

protein histidine kinase activity (molecular function, GO:0004673)
- gchK: enables, EXP PMID:26212354; enables, EXP PMID:21852234

protein homodimerization activity (molecular function, GO:0042803)
- gchK: enables, IDA PMID:21852234
